GO term: ligand-modulated transcription factor activity
Species: Macaca mulatta
Database: Gene Ontology annotations
Description: A DNA-binding transcription factor activity regulated by binding to a ligand and that modulates the transcription of specific genes and gene sets. Examples include the lac and trp repressors in E.coli and steroid hormone receptors.
Identifier: GO:0098531
Synonyms: direct ligand regulated sequence-specific DNA binding transcription factor activity; transcription factor activity, direct ligand regulated sequence-specific DNA binding
Parent terms: is a DNA-binding transcription factor activity
Child terms with annotated genes: nuclear receptor activity (58)
Aspect: molecular function
Evidence codes: IEA electronic annotation

Genes annotated directly (3):
- BACH1 (BTB domain and CNC homolog 1): enables, IEA
- RORA (RAR related orphan receptor A): enables, IEA
- RORC (RAR related orphan receptor C): enables, IEA

Further genes annotated to more specific terms (56):
F7FBW6, PDE3A, ABHD2, NR1H4, NR1H2, PGR, NR2F1, ESRRB, PAQR8, RARG, NR1I3, RARA, A0A5F7ZXU2, ESRRG, NR5A2, HNF4A, NKX3-1, OR51E2, PPARG, RXRG, NR6A1, ESR2, NR1D2, NR3C1, ESR1,
NR1D1, PAQR7, NR1H3, STAT3, NR2E3, SREBF1, ARNT, AHR, PPARD, NR3C2, ESRRA, RORB, AHRR, THRA, NR2C1, NR1I2, NR4A1, NR2F2, PPARA, GPER1, AR, THRB, NR4A2, HNF4G, NR4A3,
RXRA, NR2F6, RXRB, NR5A1, RARB, VDR
